Set: abnormal heart left ventricle pressure
Species: Mus musculus (genes given as human orthologs)
Database: Harmonizome dataset MPO Gene-Phenotype Associations
Description: any anomaly in the pressure within the left cardiac ventricle (Mammalian Phenotype Ontology, MP_0010754)
Link: http://www.informatics.jax.org/searches/Phat.cgi?id=MP:0010754
Set type: phenotype
Association: gene-phenotype associations from phenotyping studies of knockout mice
Measurement: association by various assays depending on phenotype

Genes (32):
ADCY6 ATP2A2 BBC3 CNOT3 DNM1L EGFR FGF2 FSTL3 HSPB8 ITGB3 LEPR MAOA MUS81 MYH6 MYLK3 NDUFS6 NOS2 NOS3 NRG1 PDLIM5 PLN RAF1 SLC8A1 TERC TIMP1
TIMP3 TNNT2 TPH1 TRPV1 TTN VEGFA WRN
